Disease: Neck Pain
Species: Homo sapiens
Database: DisGeNET, all sources
UMLS: C0007859
Class: Sign or Symptom

Score 0.1 to 0.3 (1):
DKK1

Score below 0.1, mostly text-mined (28):
- AVPR2 (arginine vasopressin receptor 2)
- TTN (titin)
- CALCA (calcitonin related polypeptide alpha)
- NARS1 (asparaginyl-tRNA synthetase 1)
- TAC1 (tachykinin precursor 1)
- SPNS1 (SPNS lysolipid transporter 1, lysophospholipid)
- ACR (acrosin)
- COL9A3 (collagen type IX alpha 3 chain)
- COMT (catechol-O-methyltransferase)
- FKBP5 (FKBP prolyl isomerase 5)
- IL10 (interleukin 10)
- SMCP (sperm mitochondria associated cysteine rich protein)
- NBN (nibrin)
- NDUFS4 (NADH:ubiquinone oxidoreductase subunit S4)
- NME1 (NME/NM23 nucleoside diphosphate kinase 1)
- NT5E (5'-nucleotidase ecto)
- ROM1 (retinal outer segment membrane protein 1)
- TNF (tumor necrosis factor)
- OPLL (ossification of posterior longitudinal ligament of spine)
- DGCR2 (DiGeorge syndrome critical region gene 2)
- PART1 (prostate androgen-regulated transcript 1)
- MAT2B (methionine adenosyltransferase 2 non-catalytic beta subunit)
- CINP (cyclin dependent kinase 2 interacting protein)
- MOCOS (molybdenum cofactor sulfurase)
- ZC4H2 (zinc finger C4H2-type containing)
- PPP1R2C (PPP1R2 family member C)
- EVC2 (EvC ciliary complex subunit 2)
- PLF (Pulmonary function)
